GO Molecular Function Annotations 2023
Organism: Homo sapiens
Source: Harmonizome
curated annotations of genes with molecular functions

## 7S RNA binding
Interacting selectively and non-covalently with 7S RNA, the RNA component of the signal recognition particle (SRP). (Gene Ontology, GO_0008312)
Genes: EXOSC2, SRP19, SRP54, SRP68, SRP72

## SAM domain binding
Interacting selectively and non-covalently with a SAM (Sterile Alpha Motif) domain, which is a 70-amino acid protein sequence that participates in protein-protein, protein-lipid, and protein-RNA interactions and is conserved from lower to higher eukaryotes. (Gene Ontology, GO_0032093)
Genes: L3MBTL1

## mRNA CDS binding
Genes: RBM24, UNK

## WD40-repeat domain binding
Interacting selectively and non-covalently with a WD40 repeat domain of a protein. The WD40 repeat is a short structural motif of approximately 40 amino acids, often terminating in a tryptophan-aspartic acid (W-D) dipeptide. Several of these repeats are combined to form a type of protein domain called the WD domain. (Gene Ontology, GO_0071987)
Genes: CCT6A, CDC5L, DDB1, USP47

## HECT domain binding
Genes: BPY2

## centromeric DNA binding
Interacting selectively and non-covalently with a centromere, a region of chromosome where the spindle fibers attach during mitosis and meiosis. (Gene Ontology, GO_0019237)
Genes: CENPB, CENPC, KIF2C, ZW10

## flap-structured DNA binding
Interacting selectively and non-covalently with a flap structure in DNA. A DNA flap structure is one in which a single-stranded length of DNA or RNA protrudes from a double-stranded DNA molecule. (Gene Ontology, GO_0070336)
Genes: FSCN1, WRN

## mRNA cap binding
Genes: AGO2, EIF3D

## dinucleotide repeat insertion binding
Interacting selectively and non-covalently with double-stranded DNA containing a dinucleotide repeat insertion or a deletion resulting in unpaired dinucleotide repeats. (Gene Ontology, GO_0032181)
Genes: MSH2, MSH3

## MIT domain binding
Interacting selectively and non-covalently with the MIT domain of a protein. The MIT domain is found in vacuolar sorting proteins, spastin (probable ATPase involved in the assembly or function of nuclear protein complexes), and a sorting nexin, which may play a role in intracellular trafficking. (Gene Ontology, GO_0090541)
Genes: CAPN7, CHMP1B, IST1

## FATZ binding
Interacting selectively and non-covalently with a member of the FATZ family of proteins, filamin-, actinin-, and telethonin-binding proteins of the Z-disc of striated muscle. FATZ proteins are located in the Z-disc of the sarcomere and are involved in a complex network of interactions with other Z-band components. (Gene Ontology, GO_0051373)
Genes: ACTN2, MYOZ1, MYOZ2, MYOZ3, TCAP

## lead ion binding
Interacting selectively and non-covalently with lead (Pb) ions. (Gene Ontology, GO_0032791)
Genes: PLSCR1, PLSCR3

## phosphoglucomutase activity
Catalysis of the reaction: alpha-D-glucose 1-phosphate = alpha-D-glucose 6-phosphate. (Gene Ontology, GO_0004614)
Genes: PGM1, PGM2, PGM5

## MRF binding
Interacting selectively and non-covalently with Myogenic Regulatory Factor (MRF), a member of the basic Helix-Loop-Helix (bHLH) superfamily of transcription factors. (Gene Ontology, GO_0043426)
Genes: BHLHE40, BHLHE41, CREBBP, KDM1A

## DNA end binding
Genes: NHEJ1, XRCC5, XRCC6

## TAP1 binding
Interacting selectively and non-covalently with the TAP1 subunit of TAP (transporter associated with antigen processing) protein. (Gene Ontology, GO_0046978)
Genes: HLA-F, TAP1, TAP2, TAPBP

## single thymine insertion binding
Interacting selectively and non-covalently with double-stranded DNA containing a single thymine insertion or a deletion that results in an unpaired thymine. (Gene Ontology, GO_0032143)
Genes: MSH2, MSH6

## polysome binding
Genes: DHX9, LIN28A

## interferon binding
Interacting selectively and non-covalently with an interferon, a protein produced by the immune systems of many animals in response to a challenge by a foreign agent. (Gene Ontology, GO_0019961)
Genes: IFNAR1, KLHL20

## rRNA primary transcript binding
Interacting selectively and non-covalently with an unprocessed ribosomal RNA transcript. (Gene Ontology, GO_0042134)
Genes: CAVIN1

## TAP2 binding
Interacting selectively and non-covalently with the TAP2 subunit of TAP (transporter associated with antigen processing) protein. (Gene Ontology, GO_0046979)
Genes: HLA-F, TAP1, TAPBP

## D-loop DNA binding
Genes: BLM, POT1, RAD51AP1, RECQL4, WRN

## triplex DNA binding
Genes: DDX11, DHX9

## sequence-specific single stranded DNA binding
Genes: HNRNPA2B1, POT1, RAD50, RPA1, STON1

## S-formylglutathione hydrolase activity
Catalysis of the reaction: S-formylglutathione + H(2)O = formate + glutathione + H(+). (Gene Ontology, GO_0018738)
Genes: ESD

## phosphatidylglycerophosphatase activity
Catalysis of the reaction: phosphatidylglycerophosphate + H2O = phosphatidylglycerol + phosphate. (Gene Ontology, GO_0008962)
Genes: PTPMT1

## protein-cysteine methyltransferase activity
Genes: DNMT3A, KMT2A

## sulfate adenylyltransferase activity
Catalysis of the transfer of an adenylyl group from an adenosine nucleotide (ATP or ADP) to sulfate, forming adenylylsulfate. (Gene Ontology, GO_0004779)
Genes: PAPSS1, PAPSS2

## ankyrin repeat binding
Interacting selectively and non-covalently with an ankyrin repeat of a protein. Ankyrin repeats are tandemly repeated modules of about 33 amino acids; each repeat folds into a helix-loop-helix structure with a beta-hairpin/loop region projecting out from the helices at a 90-degree angle, and repeats stack to form an L-shaped structure. (Gene Ontology, GO_0071532)
Genes: CNOT12, HIF1AN, KIF21A, SHANK1, TERF1

## chemokine (C-C motif) ligand 7 binding
Interacting selectively and non-covalently with chemokine (C-C motif) ligand 7. (Gene Ontology, GO_0035717)
Genes: CCR1

